Organism: Rattus norvegicus
Source: Alliance of Genome Resources disease annotations
Evidence codes: IEA electronic annotation

Associated genes (1):
- Hsf2bp (heat shock transcription factor 2 binding protein): implicated via orthology, IEA based on HSF2BP (Hsa), Hsf2bp (Mmu)

Disease: primary ovarian insufficiency 19
A primary ovarian insufficiency characterized by irregular menses that cease in the third decade of life that has material basis in homozygous or compound heterozygous mutation in the HSF2BP gene on chromosome 21q22.
Identifier: DOID:0112278
Synonyms: POF19; POI19; premature ovarian failure 19
Parent terms: is a autosomal recessive disease; is a primary ovarian insufficiency
